Organism: Schizosaccharomyces pombe
Source: PomBase single-locus phenotype annotations

Genes whose perturbation gives this phenotype (1):
- egt1 (ergothioneine biosynthesis protein Egt1): egt1+ (wild_type, Overexpression, Substance quantification) PMID:24828577

Phenotype: increased cellular L-selenoneine level during vegetative growth
A cell phenotype observed in the vegetative growth phase of the life cycle in which the amount of L-selenoneine measured in a cell is higher than normal.
Identifier: FYPO:0003517
Synonyms: increased L-selenoneine level during vegetative growth
Parent terms: is a increased level of substance in cell during vegetative growth
